LuIII virus: curated Gene Ontology annotations
Source: UniProt-GOA
Evidence codes: ISS sequence or structural similarity

ATP hydrolysis activity (molecular function, GO:0016887)
- NS1 (Initiator protein NS1): enables, ISS

host cell nucleus (cellular component, GO:0042025)
- NS1: located in, ISS
